muscular dystrophy-dystroglycanopathy type C8
Danio rerio, Alliance of Genome Resources disease annotations

A muscular dystrophy-dystroglycanopathy characterized by onset in childhood of a variable phrenotype that ranges from mild intellectual disability and gait abnormalities to asymptomatic that has material basis in homozygous or compound heterozygous mutation in the POMGNT2 gene on chromosome 3p22.1.

Identifier: DOID:0112382
Synonyms: Autosomal Recessive Limb-Girdle Muscular Dystrophy 24; Autosomal Recessive Limb-Girdle Muscular Dystrophy Type 24; LGMDR24; limb-girdle muscular dystrophy-dystroglycanopathy (type C8); MDDGC8; MUSCULAR DYSTROPHY-DYSTROGLYCANOPATHY (LIMB-GIRDLE), TYPE C, 8
Parent terms: is a autosomal recessive limb-girdle muscular dystrophy; is a muscular dystrophy-dystroglycanopathy
Evidence codes: IEA electronic annotation

Associated genes (1):
- pomgnt2 (protein O-linked mannose N-acetylglucosaminyltransferase 2 (beta 1,4-)): implicated via orthology, IEA based on POMGNT2 (Hsa)
